ACAD9 (Homo sapiens): relations recorded in curated interaction databases

ACAD9 interacts with A2ML1 (IntAct/BioGRID) [PMID 28514442]; AARS2 (BioGRID) [PMID 32877691, 34079125]; ABCB7 (BioGRID) [PMID 32877691]; ABCF2 (IntAct/BioGRID) [PMID 24344204]; ACADM (BioGRID) [PMID 32877691]; ACAT1 (BioGRID) [PMID 32877691]; ACKR2 (BioGRID) [PMID 33961781]; ACOT1 (BioGRID) [PMID 32877691]; ACOT2 (BioGRID) [PMID 32877691]; ADGRE5 (BioGRID) [PMID 33961781]; AFG3L2 (BioGRID) [PMID 32877691]; AGMAT (IntAct/BioGRID) [PMID 28514442]; AIFM1 (IntAct/BioGRID) [PMID 29568061]; AK4 (BioGRID) [PMID 32877691]; ALAS1 (BioGRID) [PMID 32877691]; ALDH1B1 (BioGRID) [PMID 32877691]; ALDH2 (BioGRID) [PMID 32877691]; ALDH3A1 (BioGRID) [PMID 33961781]; ALYREF (BioGRID) [PMID 32877691]; ANGEL2 (BioGRID) [PMID 32877691]; APOO (BioGRID) [PMID 32877691]; ASAP1 (BioGRID) [PMID 35831314]; ASPH (IntAct/BioGRID) [PMID 28514442, 33961781]; ATAD3A (DIP/BioGRID) [PMID 21525932, 32877691]; ATP5F1A (IntAct/DIP) [PMID 21525932, 23260140].
ACAD9 interacts with ATP5F1B (IntAct/BioGRID) [PMID 23260140, 32877691]; ATP5F1C (IntAct/BioGRID) [PMID 23260140, 32877691]; ATP5F1D (IntAct/BioGRID) [PMID 23260140, 32877691]; ATP5IF1 (BioGRID) [PMID 32877691]; ATP5MF-PTCD1 (BioGRID) [PMID 32877691]; ATP5MG (IntAct/BioGRID) [PMID 23260140, 32877691]; ATP5PB (IntAct/BioGRID) [PMID 23260140, 32877691]; ATP5PD (IntAct/BioGRID) [PMID 23260140, 32877691]; ATP5PF (BioGRID) [PMID 32877691]; ATP5PO (IntAct/BioGRID) [PMID 23260140, 32877691]; ATPAF1 (BioGRID) [PMID 32877691]; AUH (BioGRID) [PMID 32877691]; BCS1L (BioGRID) [PMID 32877691]; BIRC3 (BioGRID) [PMID 30948266]; BPIFA2 (IntAct/BioGRID) [PMID 28514442, 33961781]; C15orf48 (BioGRID) [PMID 27499296]; C1QBP (BioGRID) [PMID 32877691]; C3AR1 (IntAct/BioGRID) [PMID 28514442]; C8orf82 (BioGRID) [PMID 32877691]; C9orf78 (BioGRID) [PMID 35241646]; CARS2 (BioGRID) [PMID 32877691]; CCDC90B (BioGRID) [PMID 32877691]; CCNF (BioGRID) [PMID 36114006]; CCNH (BioGRID) [PMID 35831314]; CDC42 (IntAct/BioGRID) [PMID 26496610].
ACAD9 interacts with CDK7 (BioGRID) [PMID 35831314]; CEPT1 (BioGRID) [PMID 32877691]; CFTR (IntAct) [PMID 36012204]; CHCHD1 (BioGRID) [PMID 32877691]; CLPP (BioGRID) [PMID 31056398, 32628020, 32877691]; CLPX (BioGRID) [PMID 32877691]; COA1 (IntAct/BioGRID) [PMID 28514442, 32877691, 33961781]; COX15 (BioGRID) [PMID 32877691]; COX4I1 (BioGRID) [PMID 32877691, 34079125]; COX5A (BioGRID) [PMID 32877691]; COX8A (BioGRID) [PMID 34079125]; CS (BioGRID) [PMID 32877691, 34079125]; CTDP1 (IntAct/BioGRID) [PMID 31240132]; DAP3 (BioGRID) [PMID 32877691]; DBT (IntAct/BioGRID) [PMID 24344204, 28514442, 32877691, 33961781]; DCPS (BioGRID) [PMID 29478914]; DCXR (BioGRID) [PMID 32877691]; DDX28 (BioGRID) [PMID 32877691]; DDX54 (BioGRID) [PMID 32877691]; DHTKD1 (BioGRID) [PMID 32877691]; DHX30 (BioGRID) [PMID 32877691]; DLAT (BioGRID) [PMID 22939629, 32877691]; DLST (BioGRID) [PMID 32877691]; DNAJA3 (BioGRID) [PMID 33957083]; DNAJC15 (BioGRID) [PMID 33957083].
ACAD9 interacts with DNAJC19 (BioGRID) [PMID 33957083]; DNAJC28 (BioGRID) [PMID 33957083]; DNAJC30 (BioGRID) [PMID 33957083]; DPF2 (BioGRID) [PMID 28533407]; DUSP2 (BioGRID) [PMID 28675297]; EARS2 (BioGRID) [PMID 32877691]; ECH1 (BioGRID) [PMID 32877691]; ECHS1 (BioGRID) [PMID 32877691]; ECI2 (BioGRID) [PMID 32877691]; ECSIT (IntAct/BioGRID) [PMID 20816094, 23260140, 24344204, 26186194, 28514442, 32877691 and 1 more]; EIF4B (BioGRID) [PMID 35831314]; ELAC2 (BioGRID) [PMID 32877691]; EMC1 (BioGRID) [PMID 27342126]; EMC2 (BioGRID) [PMID 27342126]; EMC4 (BioGRID) [PMID 27342126]; EP300 (BioGRID) [PMID 33742100]; ERAL1 (BioGRID) [PMID 22939629, 32877691]; ESR1 (IntAct/BioGRID) [PMID 31527615]; ESR2 (BioGRID) [PMID 29509190]; ETFA (BioGRID) [PMID 32877691]; ETFB (BioGRID) [PMID 32877691]; EVPL (IntAct/BioGRID) [PMID 28514442, 33961781]; EXD2 (BioGRID) [PMID 32877691]; EYA2 (IntAct/BioGRID) [PMID 27432908, 28330616, 28675297]; FAF2 (IntAct/BioGRID) [PMID 26186194, 26389662, 28514442, 32877691].
ACAD9 interacts with FAS (BioGRID) [PMID 26186194]; FASTKD2 (BioGRID) [PMID 32877691]; FASTKD5 (BioGRID) [PMID 32877691]; FBXW7 (BioGRID) [PMID 33658012]; FHIP2B (IntAct) [PMID 34882091]; FLAD1 (BioGRID) [PMID 32877691]; FLG (BioGRID) [PMID 33961781]; FMC1 (BioGRID) [PMID 32877691]; FOXRED1 (IntAct) [PMID 23260140]; GADD45GIP1 (BioGRID) [PMID 32877691]; GATB (BioGRID) [PMID 32877691]; GATC (BioGRID) [PMID 32877691]; GATD3 (BioGRID) [PMID 32877691]; GCDH (BioGRID) [PMID 32877691]; GFM1 (BioGRID) [PMID 32877691]; GLS (IntAct/BioGRID) [PMID 28514442, 32877691]; GLUD1 (BioGRID) [PMID 32877691]; GRPEL1 (BioGRID) [PMID 32877691]; GRSF1 (BioGRID) [PMID 29395067, 32877691]; GTPBP10 (BioGRID) [PMID 32877691]; GTPBP3 (BioGRID) [PMID 32877691]; GUF1 (BioGRID) [PMID 32877691]; HADH (BioGRID) [PMID 32877691]; HADHA (BioGRID) [PMID 32877691]; HDAC2 (BioGRID) [PMID 30737378].
ACAD9 interacts with HIBCH (BioGRID) [PMID 33961781]; HINT2 (BioGRID) [PMID 32877691]; HNRNPAB (BioGRID) [PMID 32877691]; HNRNPDL (BioGRID) [PMID 32877691]; HNRNPL (BioGRID) [PMID 32877691]; HRAS (IntAct/BioGRID) [PMID 34591612]; HSCB (IntAct/BioGRID) [PMID 28380382, 33957083]; HSD17B10 (BioGRID) [PMID 32877691]; HSDL2 (BioGRID) [PMID 32877691]; HSPA9 (BioGRID) [PMID 33957083]; HSPD1 (IntAct/DIP/BioGRID) [PMID 21525932, 29568061, 32877691]; HSPE1 (BioGRID) [PMID 32877691]; HTRA2 (IntAct/BioGRID) [PMID 31617661]; IARS2 (BioGRID) [PMID 32877691]; IBA57 (BioGRID) [PMID 32877691]; IMMP1L (IntAct/BioGRID) [PMID 31617661]; IMMP2L (IntAct/BioGRID) [PMID 31617661]; IPPK (IntAct/BioGRID) [PMID 28514442]; ISCA2 (BioGRID) [PMID 33961781]; IVD (BioGRID) [PMID 32877691]; IVL (IntAct/BioGRID) [PMID 28514442, 33961781]; KDSR (BioGRID) [PMID 33961781]; KGD4 (BioGRID) [PMID 32877691]; LACTB (IntAct/BioGRID) [PMID 31617661]; LARS2 (BioGRID) [PMID 32877691].
ACAD9 interacts with LETM1 (BioGRID) [PMID 32877691]; LINGO1 (BioGRID) [PMID 33961781]; LMBR1L (BioGRID) [PMID 31073040]; LMF2 (BioGRID) [PMID 32877691]; LONP1 (BioGRID) [PMID 32877691]; LPAR1 (BioGRID) [PMID 33961781]; LRP2 (BioGRID) [PMID 32877691]; LRPPRC (BioGRID) [PMID 32877691]; LRRK2 (IntAct) [PMID 31046837]; LUC7L2 (BioGRID) [PMID 32877691]; LYRM4 (BioGRID) [PMID 32877691]; LYRM7 (BioGRID) [PMID 32877691]; MAP1LC3B (BioGRID) [PMID 33545068]; MAP4K2 (BioGRID) [PMID 32640226]; MARVELD2 (IntAct/BioGRID) [PMID 28514442, 33961781]; MCUB (BioGRID) [PMID 32877691]; MCUR1 (BioGRID) [PMID 32877691]; MDH2 (BioGRID) [PMID 32877691]; ME2 (BioGRID) [PMID 32877691]; METTL15 (BioGRID) [PMID 32877691]; METTL17 (BioGRID) [PMID 32877691]; MGME1 (BioGRID) [PMID 32877691]; MMAB (BioGRID) [PMID 32877691]; MMGT1 (BioGRID) [PMID 27342126]; MMUT (BioGRID) [PMID 32877691].
ACAD9 interacts with MRM3 (BioGRID) [PMID 32877691]; MRPL1 (BioGRID) [PMID 22939629, 32877691]; MRPL10 (BioGRID) [PMID 32877691]; MRPL11 (BioGRID) [PMID 32877691]; MRPL12 (BioGRID) [PMID 32877691]; MRPL13 (BioGRID) [PMID 32877691]; MRPL15 (BioGRID) [PMID 32877691]; MRPL17 (BioGRID) [PMID 32877691]; MRPL18 (BioGRID) [PMID 32877691]; MRPL19 (BioGRID) [PMID 32877691]; MRPL2 (BioGRID) [PMID 32877691]; MRPL20 (BioGRID) [PMID 32877691]; MRPL21 (BioGRID) [PMID 32877691]; MRPL22 (BioGRID) [PMID 32877691]; MRPL23 (BioGRID) [PMID 32877691]; MRPL24 (BioGRID) [PMID 32877691]; MRPL27 (BioGRID) [PMID 32877691]; MRPL28 (BioGRID) [PMID 32877691]; MRPL3 (BioGRID) [PMID 32877691]; MRPL37 (BioGRID) [PMID 32877691]; MRPL38 (BioGRID) [PMID 32877691]; MRPL39 (BioGRID) [PMID 32877691]; MRPL4 (BioGRID) [PMID 32877691]; MRPL40 (BioGRID) [PMID 32877691]; MRPL41 (BioGRID) [PMID 32877691].
ACAD9 interacts with MRPL42 (BioGRID) [PMID 32877691]; MRPL43 (BioGRID) [PMID 32877691]; MRPL44 (BioGRID) [PMID 32877691]; MRPL45 (BioGRID) [PMID 32877691]; MRPL46 (BioGRID) [PMID 32877691]; MRPL47 (BioGRID) [PMID 32877691]; MRPL48 (BioGRID) [PMID 32877691]; MRPL49 (BioGRID) [PMID 32877691]; MRPL50 (BioGRID) [PMID 32877691]; MRPL52 (BioGRID) [PMID 32877691]; MRPL53 (BioGRID) [PMID 32877691]; MRPL55 (BioGRID) [PMID 32877691]; MRPL58 (IntAct/BioGRID) [PMID 20186120, 32877691]; MRPL9 (BioGRID) [PMID 32877691]; MRPS10 (BioGRID) [PMID 32877691]; MRPS11 (BioGRID) [PMID 32877691]; MRPS12 (BioGRID) [PMID 32877691]; MRPS14 (BioGRID) [PMID 32877691]; MRPS16 (BioGRID) [PMID 32877691]; MRPS17 (BioGRID) [PMID 32877691]; MRPS18B (BioGRID) [PMID 32877691]; MRPS18C (BioGRID) [PMID 32877691]; MRPS2 (BioGRID) [PMID 32877691]; MRPS22 (BioGRID) [PMID 32877691]; MRPS23 (BioGRID) [PMID 32877691].
ACAD9 interacts with MRPS24 (BioGRID) [PMID 32877691]; MRPS25 (BioGRID) [PMID 32877691]; MRPS26 (BioGRID) [PMID 32877691]; MRPS27 (BioGRID) [PMID 32877691]; MRPS28 (BioGRID) [PMID 32877691]; MRPS30 (BioGRID) [PMID 32877691]; MRPS31 (BioGRID) [PMID 32877691]; MRPS33 (BioGRID) [PMID 32877691]; MRPS34 (BioGRID) [PMID 32877691]; MRPS35 (BioGRID) [PMID 32877691]; MRPS5 (BioGRID) [PMID 32877691]; MRPS6 (BioGRID) [PMID 32877691]; MRPS7 (BioGRID) [PMID 32877691]; MRPS9 (BioGRID) [PMID 32877691]; MRRF (BioGRID) [PMID 32877691]; MT-ATP6 (IntAct) [PMID 23260140]; MT-CO2 (BioGRID) [PMID 32877691]; MT-ND1 (BioGRID) [PMID 32877691]; MT-ND2 (BioGRID) [PMID 32877691]; MT-ND6 (IntAct/BioGRID) [PMID 24344204]; MTCH2 (BioGRID) [PMID 32877691]; MTERF3 (BioGRID) [PMID 32877691]; MTG1 (BioGRID) [PMID 32877691]; MTG2 (BioGRID) [PMID 32877691]; MTIF2 (BioGRID) [PMID 32877691].
ACAD9 interacts with MTIF3 (BioGRID) [PMID 32877691]; MTNAP1 (BioGRID) [PMID 32877691]; MTRES1 (BioGRID) [PMID 32877691]; MTRF1 (BioGRID) [PMID 32877691]; MTRF1L (IntAct/BioGRID) [PMID 28514442, 32877691, 33961781]; NDN (IntAct) [PMID 32529326]; NDUFA12 (BioGRID) [PMID 32877691]; NDUFA13 (IntAct/BioGRID) [PMID 24344204, 28514442, 32877691, 33961781]; NDUFA2 (BioGRID) [PMID 22939629, 32877691]; NDUFA4 (BioGRID) [PMID 27499296]; NDUFA5 (BioGRID) [PMID 32877691]; NDUFA6 (BioGRID) [PMID 32877691]; NDUFA7 (BioGRID) [PMID 32877691]; NDUFA8 (IntAct/BioGRID) [PMID 26186194, 28514442]; NDUFA9 (BioGRID) [PMID 32877691]; NDUFAB1 (BioGRID) [PMID 32877691]; NDUFAF1 (IntAct/BioGRID) [PMID 20816094, 24344204, 28514442, 32877691, 33961781]; NDUFAF2 (BioGRID) [PMID 32877691]; NDUFAF3 (IntAct/BioGRID) [PMID 24344204, 32877691]; NDUFAF4 (BioGRID) [PMID 27499296, 32877691, 33961781]; NDUFAF5 (BioGRID) [PMID 32877691]; NDUFB11 (IntAct/BioGRID) [PMID 28514442, 33961781]; NDUFB5 (IntAct/BioGRID) [PMID 28514442, 33961781]; NDUFC2 (IntAct/BioGRID) [PMID 28514442, 33961781]; NDUFS1 (BioGRID) [PMID 32877691].
ACAD9 interacts with NDUFS2 (IntAct/BioGRID) [PMID 24344204, 32877691]; NDUFS3 (IntAct/BioGRID) [PMID 24344204, 26186194, 27499296, 28514442, 32877691]; NDUFS4 (BioGRID) [PMID 32877691]; NDUFS5 (IntAct/BioGRID) [PMID 24344204, 33961781]; NDUFS6 (BioGRID) [PMID 32877691]; NDUFS7 (IntAct/BioGRID) [PMID 24344204, 28514442, 32877691, 33961781]; NDUFS8 (BioGRID) [PMID 32877691]; NDUFV1 (BioGRID) [PMID 32877691]; NDUFV2 (BioGRID) [PMID 32877691]; NDUFV3 (BioGRID) [PMID 32877691]; NFATC1 (BioGRID) [PMID 27637333]; NFS1 (IntAct/BioGRID) [PMID 28514442, 32877691, 33961781]; NIPSNAP1 (BioGRID) [PMID 32877691]; NIPSNAP3A (IntAct/BioGRID) [PMID 28514442]; NME4 (BioGRID) [PMID 32877691]; NNT (BioGRID) [PMID 32877691]; NT5DC2 (BioGRID) [PMID 32877691]; NTRK1 (BioGRID) [PMID 25921289]; NTRK3 (BioGRID) [PMID 33961781]; NUBPL (BioGRID) [PMID 32877691]; NUDCD1 (BioGRID) [PMID 35831314]; NUDT19 (BioGRID) [PMID 32877691]; OASL (IntAct/BioGRID) [PMID 30833792]; OAT (BioGRID) [PMID 32877691]; OCLN (IntAct/BioGRID) [PMID 28514442].
ACAD9 interacts with OGDH (BioGRID) [PMID 32877691]; OGDHL (BioGRID) [PMID 32877691]; OMA1 (IntAct/BioGRID) [PMID 31617661]; OTUD7B (IntAct/BioGRID) [PMID 19615732]; OTULINL (BioGRID) [PMID 31056421]; OXA1L (BioGRID) [PMID 32877691]; OXCT1 (BioGRID) [PMID 32877691]; P2RY12 (IntAct/BioGRID) [PMID 26186194, 28514442]; P2RY6 (IntAct/BioGRID) [PMID 30833792]; PAM16 (BioGRID) [PMID 32877691]; PARL (IntAct/BioGRID) [PMID 31617661]; PCK2 (BioGRID) [PMID 32877691]; PDHA1 (BioGRID) [PMID 32877691, 34079125]; PDHB (BioGRID) [PMID 32877691]; PDHX (BioGRID) [PMID 32877691]; PDK1 (IntAct/BioGRID) [PMID 28514442, 29568061, 32877691, 33961781]; PDK2 (IntAct/BioGRID) [PMID 28514442, 32877691, 33961781]; PDK3 (IntAct/BioGRID) [PMID 28514442, 32877691, 33961781]; PDPR (BioGRID) [PMID 32877691]; PDSS1 (IntAct/BioGRID) [PMID 24344204, 28514442, 33961781]; PDSS2 (IntAct/BioGRID) [PMID 28514442, 33961781]; PHB1 (BioGRID) [PMID 32877691]; PHB2 (BioGRID) [PMID 32877691]; PLEKHA4 (BioGRID) [PMID 31091453]; PMPCA (BioGRID) [PMID 32877691].
ACAD9 interacts with PMPCB (BioGRID) [PMID 32877691]; PNPLA8 (BioGRID) [PMID 32877691]; PNPT1 (IntAct/BioGRID) [PMID 28514442, 32877691, 33961781]; POF1B (IntAct/BioGRID) [PMID 28514442, 33961781]; POLDIP2 (BioGRID) [PMID 32877691]; POLRMT (BioGRID) [PMID 32877691]; PPIF (BioGRID) [PMID 32877691]; PPL (IntAct/BioGRID) [PMID 28514442, 33961781]; PREPL (BioGRID) [PMID 32877691]; PRKN (BioGRID) [PMID 35256949, 35509820]; PTCD3 (BioGRID) [PMID 32877691]; PTPMT1 (BioGRID) [PMID 32877691]; PUS1 (BioGRID) [PMID 32877691]; PYCR1 (BioGRID) [PMID 32877691]; PYCR2 (BioGRID) [PMID 32877691]; QRSL1 (BioGRID) [PMID 32877691]; RBM4B (BioGRID) [PMID 35831314]; RECQL4 (BioGRID) [PMID 29229926]; RETREG3 (BioGRID) [PMID 33961781]; RFX3 (IntAct/BioGRID) [PMID 27173435]; RHOG (BioGRID) [PMID 31871319]; RMND1 (BioGRID) [PMID 32877691]; RPA2 (BioGRID) [PMID 35831314]; RPL26L1 (IntAct/BioGRID) [PMID 24344204]; RPUSD4 (BioGRID) [PMID 32877691].
ACAD9 interacts with RTN4IP1 (BioGRID) [PMID 32877691]; S1PR1 (BioGRID) [PMID 33961781]; SARS2 (BioGRID) [PMID 32877691]; SDHA (IntAct/BioGRID) [PMID 28514442, 32877691]; SDHB (BioGRID) [PMID 32877691]; SERPINB13 (IntAct/BioGRID) [PMID 28514442, 33961781]; SERPINB3 (IntAct/BioGRID) [PMID 28514442, 33961781]; SERPINB4 (IntAct/BioGRID) [PMID 28514442, 33961781]; SERPINB5 (IntAct/BioGRID) [PMID 28514442, 33961781]; SHMT2 (BioGRID) [PMID 32877691]; SIRT3 (BioGRID) [PMID 31108370]; SIRT4 (IntAct) [PMID 25525879]; SLC15A3 (IntAct/BioGRID) [PMID 30833792]; SLC25A12 (BioGRID) [PMID 32877691]; SLC25A5 (DIP) [PMID 21525932]; SLC25A51 (BioGRID) [PMID 32877691]; SLC2A1 (BioGRID) [PMID 32877691]; SLC30A9 (BioGRID) [PMID 32877691]; SLIRP (BioGRID) [PMID 32877691]; SRM (BioGRID) [PMID 35831314]; SSBP1 (BioGRID) [PMID 32877691]; SSR1 (BioGRID) [PMID 22939629]; STOML2 (BioGRID) [PMID 32877691]; SUCLA2 (BioGRID) [PMID 32877691]; SUCLG1 (BioGRID) [PMID 32877691].
ACAD9 interacts with SURF1 (BioGRID) [PMID 32877691]; SYNCRIP (BioGRID) [PMID 32877691]; SYNGR1 (BioGRID) [PMID 33961781]; TACO1 (BioGRID) [PMID 32877691]; TBRG4 (BioGRID) [PMID 32877691]; TEFM (BioGRID) [PMID 32877691]; TFAM (BioGRID) [PMID 32877691]; THEM4 (BioGRID) [PMID 32877691]; THG1L (BioGRID) [PMID 32877691]; THNSL1 (BioGRID) [PMID 32877691]; TIMM29 (BioGRID) [PMID 32877691]; TIMM44 (BioGRID) [PMID 32877691]; TIMM50 (BioGRID) [PMID 22939629]; TIMMDC1 (IntAct/BioGRID) [PMID 24344204, 26186194, 28514442, 32877691, 33961781]; TIPARP (BioGRID) [PMID 35439318]; TM9SF3 (BioGRID) [PMID 32877691]; TMEM126B (IntAct/BioGRID) [PMID 24344204, 33961781]; TMEM70 (BioGRID) [PMID 32877691]; TMEM9 (BioGRID) [PMID 33961781]; TRAP1 (BioGRID) [PMID 32877691, 34079125]; TRIM67 (BioGRID) [PMID 36215168]; TRMT10C (BioGRID) [PMID 32877691]; TRMT61B (IntAct/BioGRID) [PMID 28514442, 32877691, 33961781]; TRUB2 (BioGRID) [PMID 32877691]; TSFM (BioGRID) [PMID 32877691].
ACAD9 interacts with TSPAN15 (BioGRID) [PMID 33961781]; TTC4 (BioGRID) [PMID 35831314]; TUBB1 (IntAct/BioGRID) [PMID 28514442, 33961781]; TUFM (BioGRID) [PMID 32877691]; TWNK (BioGRID) [PMID 32877691]; UBAC2 (BioGRID) [PMID 32877691]; UNC93B1 (IntAct/BioGRID) [PMID 30833792]; UQCC1 (BioGRID) [PMID 32877691]; UQCC2 (BioGRID) [PMID 32877691]; UQCRFS1P1 (BioGRID) [PMID 22939629]; VAMP2 (BioGRID) [PMID 22939629]; VARS2 (BioGRID) [PMID 32877691]; VDAC1 (IntAct/BioGRID) [PMID 22939629, 23260140]; VDAC2 (IntAct) [PMID 23260140]; VDAC3 (IntAct) [PMID 23260140]; VIRMA (BioGRID) [PMID 29507755]; VWA8 (BioGRID) [PMID 32877691]; YAP1 (BioGRID) [PMID 30472188]; ZG16B (IntAct/BioGRID) [PMID 28514442, 33961781]; ZRANB1 (BioGRID) [PMID 35944360].
ACAD9 is in a complex with COA1 (IntAct) [PMID 14681455, 32320651]; ECSIT (IntAct) [PMID 14681455, 32320651]; NDUFAF1 (IntAct) [PMID 14681455, 32320651]; TMEM126B (IntAct) [PMID 14681455, 32320651]; TMEM186 (IntAct) [PMID 14681455, 32320651].